Phenotype: Abnormal pulmonary valve morphology
Species: Homo sapiens
Database: Human Phenotype Ontology gene annotations
Description: Any structural abnormality of the pulmonary valve.
Identifier: HP:0001641
Synonyms: Abnormality of the pulmonary valve; Anomaly of the pulmonary valve
Parent terms: is a Abnormal heart valve morphology
Child terms with annotated genes: Absence of the pulmonary valve (1); Pulmonary valve defects (1); Dysplastic pulmonary valve (4); Pulmonic valve myxoma (1); Pulmonary valve atresia (5); Abnormal pulmonary valve cusp morphology (2)

Genes with this phenotype in their diseases (44):
- SOS2 (SOS Ras/Rho guanine nucleotide exchange factor 2): Noonan syndrome (ORPHA:648, frequent)
- RNF135 (ring finger protein 135): Overgrowth-macrocephaly-facial dysmorphism syndrome (ORPHA:137634, occasional)
- JMJD1C (jumonji domain containing 1C): 22q11.2 deletion syndrome (ORPHA:567, very frequent)
- NOTCH1 (notch receptor 1): Adams-Oliver syndrome (ORPHA:974, frequent)
- DLL4 (delta like canonical Notch ligand 4): Adams-Oliver syndrome (ORPHA:974, frequent)
- RASA2 (RAS p21 protein activator 2): Noonan syndrome (ORPHA:648, frequent)
- ZEB2 (zinc finger E-box binding homeobox 2): Mowat-Wilson syndrome due to monosomy 2q22 (ORPHA:261537, occasional); Mowat-Wilson syndrome due to a ZEB2 point mutation (ORPHA:261552, occasional)
- RRAS (RAS related): Noonan syndrome (ORPHA:648, frequent)
- SEC24C (SEC24 homolog C, COPII component): 22q11.2 deletion syndrome (ORPHA:567, very frequent)
- HIRA (histone cell cycle regulator): 22q11.2 deletion syndrome (ORPHA:567, very frequent)
- SPRED2 (sprouty related EVH1 domain containing 2): Noonan syndrome (ORPHA:648, frequent)
- UFD1 (ubiquitin recognition factor in ER associated degradation 1): 22q11.2 deletion syndrome (ORPHA:567, very frequent)
- PTPN11 (protein tyrosine phosphatase non-receptor type 11): Noonan syndrome (ORPHA:648, frequent); Noonan syndrome with multiple lentigines (ORPHA:500, very frequent)
- NXN (nucleoredoxin): Autosomal recessive Robinow syndrome (ORPHA:1507, occasional)
- ARVCF (ARVCF delta catenin family member): 22q11.2 deletion syndrome (ORPHA:567, very frequent)
- TNFSF11 (TNF superfamily member 11): Autosomal recessive malignant osteopetrosis (ORPHA:667, occasional)
- RAF1 (Raf-1 proto-oncogene, serine/threonine kinase): Noonan syndrome (ORPHA:648, frequent); Noonan syndrome with multiple lentigines (ORPHA:500, very frequent)
- DYRK1A (dual specificity tyrosine phosphorylation regulated kinase 1A): DYRK1A-related intellectual disability syndrome due to 21q22.13q22.2 microdeletion (ORPHA:268261, very rare)
- NRAS (NRAS proto-oncogene, GTPase): Noonan syndrome (ORPHA:648, frequent)
- SNX10 (sorting nexin 10): Autosomal recessive malignant osteopetrosis (ORPHA:667, occasional)
- RIT1 (Ras like without CAAX 1): Noonan syndrome (ORPHA:648, frequent)
- RRAS2 (RAS related 2): Noonan syndrome (ORPHA:648, frequent)
- GP1BB (glycoprotein Ib platelet subunit beta): 22q11.2 deletion syndrome (ORPHA:567, very frequent)
- OSTM1 (osteoclastogenesis associated transmembrane protein 1): Autosomal recessive malignant osteopetrosis (ORPHA:667, occasional)
- DACT1 (dishevelled binding antagonist of beta catenin 1): Townes-Brocks syndrome (ORPHA:857, occasional)
- LZTR1 (leucine zipper like post translational regulator 1): Noonan syndrome (ORPHA:648, frequent)
- RBPJ (recombination signal binding protein for immunoglobulin kappa J region): Adams-Oliver syndrome (ORPHA:974, frequent)
- SALL1 (spalt like transcription factor 1): Townes-Brocks syndrome (ORPHA:857, occasional)
- BRAF (B-Raf proto-oncogene, serine/threonine kinase): Noonan syndrome (ORPHA:648, frequent); Noonan syndrome with multiple lentigines (ORPHA:500, very frequent)
- SOS1 (SOS Ras/Rac guanine nucleotide exchange factor 1): Noonan syndrome (ORPHA:648, frequent)
- DOCK6 (dedicator of cytokinesis 6): Adams-Oliver syndrome (ORPHA:974, frequent)
- COMT (catechol-O-methyltransferase): 22q11.2 deletion syndrome (ORPHA:567, very frequent)
- TCIRG1 (T cell immune regulator 1, ATPase H+ transporting V0 subunit a3): Autosomal recessive malignant osteopetrosis (ORPHA:667, occasional)
- CBL (Cbl proto-oncogene): Noonan syndrome (ORPHA:648, frequent)
- TMEM70 (transmembrane protein 70): TMEM70-related mitochondrial encephalo-cardio-myopathy (ORPHA:1194, frequent)
- KRAS (KRas proto-oncogene, GTPase): Noonan syndrome (ORPHA:648, frequent)
- EOGT (EGF domain specific O-linked N-acetylglucosamine transferase): Adams-Oliver syndrome (ORPHA:974, frequent)
- CLCN7 (Cl-/H+ antiporter 7): Autosomal recessive malignant osteopetrosis (ORPHA:667, occasional)
- KIF7 (kinesin family member 7): acrocallosal syndrome (OMIM:200990)
- MRAS (muscle RAS oncogene homolog): Noonan syndrome (ORPHA:648, frequent)
- TBX1 (T-box transcription factor 1): 22q11.2 deletion syndrome (ORPHA:567, very frequent)
- ROR2 (ROR family WNT receptor 2): Autosomal recessive Robinow syndrome (ORPHA:1507, occasional)
- RREB1 (ras responsive element binding protein 1): 22q11.2 deletion syndrome (ORPHA:567, very frequent)
- ARHGAP31 (Rho GTPase activating protein 31): Adams-Oliver syndrome (ORPHA:974, frequent)

Further genes annotated to more specific terms (13):
DDX3X, B3GLCT, ZNF699, POLA1, FOXF1, FLT4, CIROZ, POLR3A, SMAD2, PIGL, ATRX, KAT5, PRKAR1A
